GO term: fumarate reductase (NADH) activity
Species: Candida albicans SC5314
Database: Gene Ontology annotations
Description: Catalysis of the reaction: NAD+ + succinate = fumarate + H+ + NADH.
Identifier: GO:0016156
Parent terms: is a succinate dehydrogenase activity; is a oxidoreductase activity, acting on the CH-CH group of donors, NAD or NADP as acceptor
Aspect: molecular function
Evidence codes: IBA biological aspect of ancestor

Genes annotated directly (2):
- OSM1 (Osm1p): enables, IBA
- OSM2 (fumarate reductase): enables, IBA
